GO term: negative regulation of white fat cell proliferation
Species: Rattus norvegicus
Database: Gene Ontology annotations
Description: Any process that stops or decreases the rate or extent of white fat cell proliferation.
Identifier: GO:0070351
Synonyms: down regulation of white fat cell proliferation; down-regulation of white fat cell proliferation; downregulation of white fat cell proliferation; negative regulation of white adipocyte proliferation; negative regulation of white adipose cell proliferation
Parent terms: is a negative regulation of fat cell proliferation; is a regulation of white fat cell proliferation
Regulates: negatively regulates white fat cell proliferation
Aspect: biological process
Evidence codes: ISO sequence orthology

Genes annotated directly (1):
- Il4 (interleukin 4): involved in, ISO
